# miRs in Muscle Cell Differentiation Homo sapiens WP2012

Organism: Homo sapiens
Source: Enrichr library WikiPathways 2016
Set type: genes taking part in a curated pathway
Resource: http://www.wikipathways.org/index.php/Download_Pathways

Genes (38):
- ELSPBP1 (epididymal sperm binding protein 1)
- EZH2 (enhancer of zeste 2 polycomb repressive complex 2 subunit)
- ID2 (inhibitor of DNA binding 2)
- MEF2A (myocyte enhancer factor 2A)
- MEF2B (myocyte enhancer factor 2B)
- MEF2C (myocyte enhancer factor 2C)
- MEF2D (myocyte enhancer factor 2D)
- MIR1-1 (microRNA 1-1)
- MIR133A1 (microRNA 133a-1)
- MIR133A2 (microRNA 133a-2)
- MIR133B (microRNA 133b)
- MIR214 (microRNA 214)
- MIR221 (microRNA 221)
- MIR222 (microRNA 222)
- MIR26A1 (microRNA 26a-1)
- MIR26A2 (microRNA 26a-2)
- MYF5 (myogenic factor 5)
- MYOD1 (myogenic differentiation 1)
- PAX7 (paired box 7)
- PRKACA (protein kinase cAMP-activated catalytic subunit alpha)
- PRKACB (protein kinase cAMP-activated catalytic subunit beta)
- PRKACG (protein kinase cAMP-activated catalytic subunit gamma)
- PRKAR1A (protein kinase cAMP-dependent type I regulatory subunit alpha)
- PRKAR1B (protein kinase cAMP-dependent type I regulatory subunit beta)
- PRKAR2A (protein kinase cAMP-dependent type II regulatory subunit alpha)
- PRKAR2B (protein kinase cAMP-dependent type II regulatory subunit beta)
- PRKCA (protein kinase C alpha)
- PRKCB (protein kinase C beta)
- PRKCD (protein kinase C delta)
- PRKCE (protein kinase C epsilon)
- PRKCG (protein kinase C gamma)
- PRKCH (protein kinase C eta)
- PRKCI (protein kinase C iota)
- PRKCQ (protein kinase C theta)
- PRKCZ (protein kinase C zeta)
- PRKD1 (protein kinase D1)
- PRKD3 (protein kinase D3)
- SRF (serum response factor)
